Organism: Homo sapiens
Source: ChEA3 tissue library, hematopoietic
Content: genes co-expressed with the factor in samples of this tissue

Co-expressed genes (300):
ZNF92P1Y ZNF699 RP11-224P11.1 TLK2 FKBP1AP3 TEX21P CTB-161M19.1 OR5BS1 RPL36P20 FAHD1 AC092835.2 ZNF736 AC092646.1 RP11-252I14.2 HMGB1P7 FSBP RP11-274M17.2 FAM90A12 RP11-82H13.2 ZNF75A C16orf96 ARF6 BBIP1 SNRPD2P1 RP11-115A14.1
TAF4B GSTM3P2 GABRG2 ERCC5 USP10 DENND1B PAGE4 ARL13A LRRC19 ZNF675 C12orf71 ZNF736P10Y ZNF799 PPIL3 AC010153.3 POU2F1 MARK4 CTD-2182N23.1 RP1-168P16.3 RP11-128B16.5 ZDHHC20P4 GABARAPL3 CSKMT MALSU1 MED13P1
RPS10P16 GBP1P1 GALNT7 SRPX2 HES7 RPS3AP46 SSU72 TMC5 ZNF66 PCDH9 GREB1L CELF5 SCAND3 HMGB4 EMX2 RP11-1081L13.3 TMEM107 HINT3 AC008074.1 TBC1D32 FAAP24 HMGN1P14 SLC25A48 NOVA1 RPL23AP87
TEFM NCAPGP1 PROM1 PPM1N MTHFD2P1 CTPS1 RP11-478C6.4 ZNF217 AC013429.5 HTATSF1P1 FAM90A11 CTC1 CCDC43 NSUN4 MIR9-1HG UBTFL9 TBPL2 LMO3 CHST5 FAM90A24 SULT1A1 KANK2 KLK9 C12orf57 GCM1
CSRP1 RAB18 POU2F3 PDK2 RBP3 OPRK1 AC007563.4 TMCO2 SBNO1 MIOS PHKA2 RP11-354K4.1 AC091493.1 BCDIN3D KLF14 UQCRC2P1 MTND2P4 PCNX2 CICP12 RP11-220H4.6 SLC7A9 MTND2P30 ADAMTS18 BTBD19 HNRNPABP1
INTS14 RP13-977E11.1 ADRB1 ERICH3 IGLV3-4 LRRC8E CELP ELK2AP AC004870.5 MAPKAPK5P1 CELF4 TRIAP1 ARRDC5 AC140725.7 IGLCOR22-2 RP11-677O4.4 CTB-118P15.3 RP11-67H24.1 PCMTD1P1 OR4A46P KLC2 EFR3B YY1P2 ALOX12P1 AC004386.4
HMGN1P30 THAP12P6 ZNF391 DPP6 FAM110D RP5-875O13.6 MTND3P10 AC067940.1 CACNA1E GAPVD1 OR4F16 OR4F29 OR52M2P CEACAM18 CNOT7P2 CLDN19 AC079907.1 RAC1P9 TIE1 EIF2AP4 GFY RSRC1 ZFYVE9P1 L3MBTL4 RPL7AP7
SNX18P14 ZNF135 FABP5P6 ALG14 AC003045.1 VBP1 ZNF736P6Y DNM1P51 HMGN2P22 UBTFL11 NIFKP4 RP11-702C7.2 CTB-60B18.22 ZNF578 ACTR3BP3 CNOT4P1 OPN1MW3 GTF2F2P2 TRIM72 NEIL2 CFHR2 EXOC7P1 ZNF146 RP11-748H22.1 CYP2G2P
KCNK16 MEIOSIN CTC-534B23.1 ZNF736P8Y LRRC37A5P PGBD4 TFAP2C SIAE RP11-529G21.3 CACNA1A TXNDC8 ZNF688 ARL6IP1P2 GPR63 RPL12P34 SDC3 CFAP157 RP11-10F11.2 SOWAHB SETP5 KRT25 RP11-345J4.6 C19orf48P ASS1P5 TSTD3P
RP11-451H23.2 ENDOV CYP17A1 GPR85 PSORS1C2 RP11-93O17.2 RPL30P9 OLAH NPM1P14 SWT1 GADL1 FEM1AP2 RP4-799P18.5 RPL23AP76 GRIA4 SNHG32 NDUFS7 PPIL6 CDKL1 TIMM50 CTD-2062F14.2 FGF18 RPL3P8 RP11-529J17.1 RPS2P45
SCUBE1 RP11-252O18.3 RPL12P23 C18orf54 RP11-707M1.1 FAM90A1 EXOSC6 TMPRSS13 ENPP1 NUB1 SALL1P1 PELI2 RPTN PPIAL4G TAF9B AC064850.4 FAM197Y2 SNX18P23 AC004066.2 DNAJC28 TIPE3 TTLL9 KRT8P48 RARS1P1 RP1-34L19.1
PRAC2 ST13P2 GLP2R RP11-500M8.6 CTB-54O9.9 RHOQ RP11-10L12.1 FRA10AC1 CUX2P1 KLF17P1 SYCP3 KCNMB4 CALB1 CDNF CDKL3 GAN IFNL4 RSPRY1 NKD1 PRKN DUX4L45 FGF8 CFAP92 PGLYRP2 GNGT1

Transcription factor: CDC5L (cell division cycle 5 like)
